Structure: R3AR
Species: Caenorhabditis elegans
Database: WormBase anatomy annotations
Description: Post-embryonic cell of pedigree V6R.papppaaa, male sensory rays, neuron, striated rootlet.
Identifier: WBbt:0004035
Synonyms: V6R.papppaaa
Parent terms: is a post-embryonic cell; is a R3A; part of ray 3 right

Genes expressed here (33):
- bbs-5 (BBSome complex member bbs-5): WBPaper00013451
- mab-23 (DM domain-containing protein mab-23): WBPaper00005463
- ins-2 (putative insulin-like peptide beta-type 2): WBPaper00004623
- bas-1 (Aromatic-L-amino-acid decarboxylase): uncertain, WBPaper00024422
- mab-20 (Semaphorin-2A): WBPaper00003939
- gly-2 (Alpha-1,6-mannosylglycoprotein 6-beta-N-acetylglucosaminyltransferase): WBPaper00005377
- arl-13 (ADP-ribosylation factor-like protein 13B): WBPaper00024444
- chn-1 (E3 ubiquitin-protein ligase CHIP): uncertain, WBPaper00006537
- lov-1 (Location of vulva defective 1): WBPaper00003680
- che-13 (Intraflagellar transport protein che-13): WBPaper00005786
- mab-3 (Protein male abnormal 3): WBPaper00004324
- ceh-13 (Homeobox protein ceh-13): WBPaper00005911
- dmd-3 (Doublesex- and mab-3-related transcription factor dmd-3): WBPaper00031953
- pkd-2 (Polycystin-2): WBPaper00003680; WBPaper00004854; WBPaper00031505
- cho-1 (High-affinity choline transporter 1): WBPaper00049020
- rcan-1 (Calcipressin-like protein): uncertain, WBPaper00005829
- eat-20 (Abnormal pharyngeal pumping eat-20): WBPaper00003907
- pdfr-1 (Calcitonin receptor-like protein 1): uncertain, WBPaper00031656
- che-2 (WD_REPEATS_REGION domain-containing protein): WBPaper00003761
- unc-130 (Forkhead box protein unc-130): WBPaper00004380
- arl-6 (ADP-ribosylation factor-like protein 6): WBPaper00024444
- eff-1 (Protein kinase domain-containing protein): uncertain, WBPaper00005122
- mab-21 (Protein male abnormal 21): WBPaper00004801
- hsp-43 (SHSP domain-containing protein): uncertain, WBPaper00004387
- ldb-1 (LIM domain-binding protein 1;LIM interaction domain-containing protein): WBPaper00004360
- mec-6 (Mechanosensory abnormality protein 6): WBPaper00005591
- osm-5 (Intraflagellar transport protein 88 homolog): WBPaper00004603
- unc-17 (Vesicular acetylcholine transporter unc-17): WBPaper00049020
- nhr-22 (Nuclear hormone receptor family member nhr-22): uncertain, WBPaper00006194
- unc-103 (Cyclic nucleotide-binding domain-containing protein;Potassium voltage-gated channel unc-103): uncertain, WBPaper00027020
- unc-18 (Acetylcholine regulator unc-18): uncertain, WBPaper00028400
- sop-3 (Mediator complex subunit 1;Mediator of RNA polymerase II transcription subunit 1.1): WBPaper00004616
- egl-2 (Potassium voltage-gated channel protein eag): uncertain, WBPaper00003771

Genes expressed here: WBPaper00024175 (4):
bbs-1, bbs-2, bbs-8, osm-12

Genes expressed here: uncertain, WBPaper00013489 (13):
AH6.3 aptf-4 ceh-48 ces-2 cwp-1 cwp-2 cwp-3 cwp-4 egl-46 hlh-10 srw-140 tbb-4 twk-9
